R-SMAD binding
Canis lupus familiaris, Gene Ontology annotations

Binding to a receptor-regulated SMAD signaling protein.

Identifier: GO:0070412
Synonyms: pathway restricted SMAD binding; pathway-restricted SMAD binding; receptor regulated SMAD binding; receptor-regulated SMAD binding
Parent terms: is a SMAD binding
Aspect: molecular function
Evidence codes: IEA electronic annotation

Genes annotated directly: enables, IEA (18):
AXIN1 LDLRAD4 TRIM33 FOS ANKRD1 MYOCD RGCC PMEPA1 SMAD6 ZC3H3 MEN1 FOXH1 DROSHA SMURF1 STUB1 DDX5 SMAD4 JUN
